Phenotype: Abnormal TCR repertoire
Species: Homo sapiens
Database: Human Phenotype Ontology gene annotations
Description: Abnormal distribution of the TCR repertoire expressed on T cells. This usually means oligoclonality (fewer TCR clonotypes compared to a healthy age-matched control) or monoclonality (one dominant TCR clone detected). This may be measured through different methods depending on the lab, but commonly include TCR spectratyping or TCRB CDR3 sequencing.
Identifier: HP:0025845
Parent terms: is a Abnormal T cell morphology
Child terms with annotated genes: Oligoclonal T cell expansion (5)

Genes with this phenotype in their diseases (1):
- ITPR3 (inositol 1,4,5-trisphosphate receptor type 3): immunodeficiency 133 (OMIM:621254, 2/2)

Further genes annotated to more specific terms (5):
DCLRE1C FOXN1 POLD3 RAG1 RAG2
